Organism: Mus musculus
Source: MSigDB 2026.2.Mm, Mammalian Phenotype Ontology

Members (5):
- Eya1 (EYA transcriptional coactivator and phosphatase 1)
- Hmx3 (H6 homeobox 3)
- Tbx1 (T-box 1)
- Foxi1 (forkhead box I1)
- Six1 (sine oculis-related homeobox 1)

Gene set: MP_ABSENT_INNER_EAR_VESTIBULE
absence of the cavity between the semicircular canals and the cochlea of the inner ear
Exact source: MP:0004314
